Organism: Macaca mulatta
Source: Gene Ontology annotations
Aspect: biological process
Evidence codes: IEA electronic annotation

Genes annotated directly: involved in, IEA (4):
OSR1, PAX2, PAX8, WT1

Further genes annotated to more specific terms (9):
CALB1, HES1, HES5, LGR4, NPHS2, PKD1, PKD2, SOX9, UMOD

GO term: metanephric epithelium development
The process whose specific outcome is the progression of an epithelium in the metanephros over time, from its formation to the mature structure. An epithelium is a tissue that covers the internal or external surfaces of an anatomical structure.
Identifier: GO:0072207
Parent terms: is a kidney epithelium development; part of metanephros development
Child terms with annotated genes: metanephric tubule development (9); metanephric nephron epithelium development (10)
